glutathione binding
Drosophila melanogaster, Gene Ontology annotations

Binding to glutathione; a tripeptide composed of the three amino acids cysteine, glutamic acid and glycine.

Identifier: GO:0043295
Parent terms: is a anion binding; is a modified amino acid binding; is a oligopeptide binding; is a sulfur compound binding
Aspect: molecular function
Evidence codes: IDA direct assay; IEA electronic annotation

Genes annotated directly (3):
- gfzf (GST-containing FLYWCH zinc-finger protein): enables, IDA PMID:15527965
- Gss1 (Glutathione synthetase 1): enables, IEA
- Gss2 (Glutathione synthetase 2): enables, IEA
